Organism: Aspergillus nidulans FGSC A4
Source: Gene Ontology annotations
Aspect: cellular component
Evidence codes: IBA biological aspect of ancestor; IDA direct assay; IEA electronic annotation; ISA sequence alignment

Genes annotated directly (8):
- cgrA: located in, IDA PMID:11381331; IEA; ISA PMID:11381331
- ANIA_05717 (nuclear import receptor PSE1): located in, IDA PMID:21880896
- cdcA (phosphoprotein phosphatase CDC14): is active in, IBA; IEA | located in, IEA
- ANIA_01215 (RNA-binding GTPase): is active in, IBA; IEA | located in, IEA
- bimG: located in, IDA PMID:12207691; IEA
- ANIA_02120 (karyopherin kapJ): located in, IDA PMID:21880896
- ANIA_05406 (DNA topoisomerase 2): located in, IDA PMID:16009350
- ANIA_03451 (condensin subunit YCS4): is active in, IEA | located in, IEA

Genes annotated directly: located in, IEA | is active in, IEA (5):
ANIA_05875, ANIA_10712, dbp7, pno1, ytm1

Genes annotated directly: located in, IEA (58):
- ANIA_02147 (protein rrp5)
- ANIA_07143 (putative ribosome associated DnaJ chaperone Zuotin)
- ANIA_06265 (WDR46/Utp7 family WD40 repeat domain-containing protein)
- ANIA_08183 (snoRNA-binding rRNA-processing protein PWP2)
- fen1 (multifunctional nuclease RAD27)
- erb1 (ribosome biogenesis protein ERB1)
- ANIA_06310 (AAA family ATPase midasin)
- ANIA_10865 (rRNA-processing FCF1 family protein)
- pxr1 (telomerase inhibitor/ribosome biogenesis protein PXR1)
- ANIA_00745 (rRNA 2'-O-methyltransferase fibrillarin family protein)
- ANIA_03933 (DNA-directed RNA polymerase I core subunit RPA135)
- ANIA_03657 (exosome catalytic subunit DIS3)
- ANIA_06244 (exosome non-catalytic core subunit RRP42)
- ANIA_08253 (rRNA-binding endoribonuclease)
- ANIA_10501 (TFIIB-type zinc finger domain-containing protein)
- ANIA_05871 (25S rRNA (adenine645-N1)-methyltransferase)
- ANIA_00647 (snoRNA-binding rRNA-processing protein IMP4)
- LSM4
- ANIA_04298 (rRNA-processing protein MPP10)
- ANIA_00305 (snoRNA-binding rRNA-processing protein DIP2)
- ANIA_00247 (ribosome biosynthesis protein KRE33)
- ANIA_09102 (DNA-directed RNA polymerase I subunit RPA43)
- ANIA_04456 (ribosomal RNA-processing protein RRP9)
- ANIA_04226 (rRNA-processing protein SOF1)
- ANIA_01319 (uncharacterized protein)
- ANIA_07458 (WD40 repeat domain-containing protein)
- ANIA_08254 (snoRNP complex protein nop10)
- ANIA_02077 (ribosome biosynthesis protein ENP2)
- ANIA_02283 (DNA-directed RNA polymerase I subunit RPA49)
- dbp4 (RNA-dependent ATPase HCA4)
- ANIA_10970 (DNA-directed RNA polymerase I core subunit RPA12)
- ANIA_00475 (UTP14 family protein)
- ANIA_01434 (snoRNA-binding rRNA-processing protein NOP14)
- ANIA_02759 (18S rRNA pseudouridine methyltransferase)
- sik1 (snoRNP complex protein NOP56)
- ANIA_07503 (pre-rRNA-processing protein ESF1)
- tif6
- ANIA_01474 (rRNA-processing endoribonuclease)
- utp25
- ANIA_00767 (putative small nuclear ribonucleoprotein (LSM7))
- utp10 (snoRNA-binding rRNA-processing protein UTP10)
- cbf5 (pseudouridine synthase swoC)
- ANIA_10406 (exosome non-catalytic core subunit RRP4)
- nop7 (mRNA-binding ribosome synthesis protein NOP7)
- jip5
- grc3 (polynucleotide 5'-hydroxyl-kinase)
- ANIA_00796 (rRNA-processing protein UTP11)
- mrd1 (RNA-binding ribosome biosynthesis protein MRD1)
- nop58 (RNA-processing protein NOP58)
- ANIA_00350 (FAM207/SLX9 family protein)
- ANIA_06171 (snoRNA-binding rRNA-processing protein IMP3)
- ANIA_04043 (signal recognition particle subunit SRP68)
- ANIA_06616 (protein nuvG)
- ANIA_03455 (rRNA-processing protein UTP22)
- ANIA_03137 (uncharacterized protein)
- ANIA_11250 (exosome non-catalytic core subunit CSL4)
- bfr2
- ANIA_06111 (exosome non-catalytic core subunit RRP45)

Genes annotated directly: is active in, IBA | located in, IEA (56):
spb1, ANIA_06585, ANIA_00074, ANIA_05789, ANIA_10055, ANIA_07260, dbp8, ANIA_04581, ANIA_08073, spb4, ANIA_08491, ANIA_00946, ANIA_00844, ANIA_05685, ANIA_03944, rok1, ANIA_00637, ANIA_08855, ANIA_04346, dbp9, loc1, ANIA_11162, ANIA_07205, ANIA_00442, ANIA_00253,
dbp3, ANIA_10719, nop16, ANIA_06334, ANIA_01666, has1, ANIA_04648, ANIA_06612, ANIA_06491, mak5, ANIA_05865, ANIA_09398, ANIA_03427, fal1, ANIA_06085, ANIA_10200, nop12, esf2, ANIA_04560, nop9, rrp36, ANIA_04460, ANIA_10943, ANIA_06902, efg1,
nsa2, ANIA_06266, ANIA_00461, ANIA_10058, dbp10, ANIA_03812

Genes annotated directly: is active in, IEA (4):
ANIA_00806 ANIA_01340 ANIA_02238 hdaA

Genes annotated directly: is active in, IBA (33):
ANIA_07048 ANIA_05702 ANIA_02437 ANIA_10173 ANIA_01983 ANIA_04471 ANIA_04065 ANIA_00237 ANIA_08834 ANIA_03442 ANIA_10590 ANIA_00625 ANIA_04330 ANIA_00505 ANIA_02153 ANIA_06912 ANIA_06698 ANIA_03129 fpr4 ANIA_05001 ANIA_07350 ANIA_03135 ANIA_00678 ANIA_00659 mrh4
ANIA_05995 ANIA_07665 drs1 ANIA_06200 ANIA_03760 ANIA_05694 ANIA_02292 ANIA_04748

Further genes annotated to more specific terms (35):
ANIA_01164 ANIA_00695 ANIA_03938 ANIA_02415 ANIA_10052 ANIA_00984 ANIA_05973 ANIA_00752 ANIA_01391 ANIA_08293 ANIA_03038 ANIA_06679 ANIA_06558 ANIA_10546 ANIA_01842 ANIA_02747 ANIA_11183 ANIA_03413 ANIA_00192 ANIA_06706 ANIA_04631 noc4 ANIA_01486 ANIA_01272 ANIA_05921
ANIA_11406 ANIA_02252 ANIA_08724 ura7 ANIA_04916 ANIA_05010 ANIA_06088 lcp5 ANIA_06070 ANIA_00360

GO term: nucleolus
A small, dense body one or more of which are present in the nucleus of eukaryotic cells. It is rich in RNA and protein, is not bounded by a limiting membrane, and is not seen during mitosis. Its prime function is the transcription of the nucleolar DNA into 45S ribosomal-precursor RNA, the processing of this RNA into 5.8S, 18S, and 28S components of ribosomal RNA, and the association of these components with 5S RNA and proteins synthesized outside the nucleolus. This association results in the formation of ribonucleoprotein precursors; these pass into the cytoplasm and mature into the 40S and 60S subunits of the ribosome.
Identifier: GO:0005730
Parent terms: is a intracellular membraneless organelle; part of nuclear lumen
Child terms with annotated genes: RNA polymerase I transcription regulator complex (6); nucleolar ribonuclease P complex (4); RNA polymerase I complex (11); RENT complex (1); nucleolar chromatin (2); box H/ACA snoRNP complex (7); small-subunit processome (47); Pwp2p-containing subcomplex of 90S preribosome (5); t-UTP complex (1); UTP-C complex (3); Mpp10 complex (3); eNoSc complex (1); PeBoW complex (3)
